# BENZYL MERCAPTAN

Organism: Homo sapiens
Source: DSigDB
Evidence: PubChem bioassay activity

Targets (1):
- ESR1 (estrogen receptor 1): Potency 62.9378 uM
